angiogenesis
Homo sapiens, miEAA, miRPathDB GO Biological process mature

microRNAs (65):
hsa-miR-1-3p, hsa-miR-101-3p, hsa-miR-107, hsa-miR-124-3p, hsa-miR-125a-5p, hsa-miR-125b-5p, hsa-miR-126-3p, hsa-miR-130a-3p, hsa-miR-133a-3p, hsa-miR-133b, hsa-miR-138-5p, hsa-miR-140-5p, hsa-miR-141-3p, hsa-miR-143-3p, hsa-miR-145-5p, hsa-miR-146a-5p, hsa-miR-1471, hsa-miR-148a-3p, hsa-miR-152-3p, hsa-miR-155-5p, hsa-miR-17-3p, hsa-miR-181a-5p, hsa-miR-184, hsa-miR-18a-5p, hsa-miR-196b-5p,
hsa-miR-199a-3p, hsa-miR-199a-5p, hsa-miR-199b-5p, hsa-miR-19a-3p, hsa-miR-200a-3p, hsa-miR-200b-3p, hsa-miR-200c-3p, hsa-miR-203a-3p, hsa-miR-204-5p, hsa-miR-205-5p, hsa-miR-206, hsa-miR-21-5p, hsa-miR-218-5p, hsa-miR-22-3p, hsa-miR-223-3p, hsa-miR-26a-5p, hsa-miR-26b-5p, hsa-miR-27a-3p, hsa-miR-296-5p, hsa-miR-29a-3p, hsa-miR-29b-3p, hsa-miR-29c-3p, hsa-miR-300, hsa-miR-30a-3p, hsa-miR-3191-5p,
hsa-miR-326, hsa-miR-335-5p, hsa-miR-34a-5p, hsa-miR-422a, hsa-miR-429, hsa-miR-4418, hsa-miR-4667-5p, hsa-miR-4700-5p, hsa-miR-495-3p, hsa-miR-509-3-5p, hsa-miR-509-5p, hsa-miR-8089, hsa-miR-892b, hsa-miR-9-5p, hsa-miR-92a-1-5p
